Organism: Homo sapiens
Source: miEAA, NPInter mature

microRNAs (2):
hsa-miR-370-3p, hsa-miR-668-3p

microRNA set: JOSD2
